Organism: Xenopus laevis
Source: Alliance of Genome Resources disease annotations
Evidence codes: IEA electronic annotation

Associated genes (2):
- usp9x.S (ubiquitin specific peptidase 9 X-linked S homeolog): implicated via orthology, IEA based on USP9X (Hsa)
- usp9x.L (ubiquitin specific peptidase 9 X-linked L homeolog): implicated via orthology, IEA based on USP9X (Hsa)

Disease: female-restricted syndromic X-linked intellectual disability 99
A syndromic X-linked intellectual disability characterized by delayed psychomotor development, mild to moderate intellectual disability, and a wide range of additional congenital anomalies that has material basis in heterozygous mutation in the USP9X gene on chromosome Xp11.4.
Identifier: DOID:0112025
Synonyms: MRXS99F; syndromic X-linked intellectual developmental disorder 99, female-restricted; syndromic X-linked mental retardation 99, female-restricted; X-linked female restricted facial dysmorphism-short stature-choanal atresia-intellectual disability
Parent terms: is a syndromic X-linked intellectual disability; is a X-linked dominant disease
